GO term: DNA-binding transcription factor binding
Species: Candida albicans SC5314
Database: Gene Ontology annotations
Description: Binding to a DNA-binding transcription factor, a protein that interacts with a specific DNA sequence (sometimes referred to as a motif) within the regulatory region of a gene to modulate transcription.
Identifier: GO:0140297
Parent terms: is a transcription factor binding
Child terms with annotated genes: RNA polymerase II-specific DNA-binding transcription factor binding (1)
Aspect: molecular function
Evidence codes: IMP mutant phenotype; IPI physical interaction

Genes annotated directly (1):
- YBP1 (Ybp1p): enables, IMP PMID:23706023; IPI with CGD:CAL0006368 PMID:23706023

Further genes annotated to more specific terms (1):
SFL1
